Organism: Homo sapiens
Source: Harmonizome dataset GO Biological Process Annotations 2015
Set type: biological process

Genes (17):
APOA1 APOD APOE BCL2 CHL1 CSPG5 CTNNA1 ISL1 JAK2 JAM3 JUN NEFL NREP RTN4RL1 RTN4RL2 TNC TSPO

Gene list: axon regeneration
The regrowth of axons following their loss or damage. (Gene Ontology, GO_0031103)
Link: http://amigo.geneontology.org/amigo/term/GO:0031103
